HOXD13 (homeobox D13)
Homo sapiens, ChEA3 tissue library, skin

Content: genes co-expressed with the factor in samples of this tissue

Co-expressed genes (300):
CDX2, HMX1, HEY1, BARHL2, NKX2-5, E2F6P4, PRDM13, POU4F1, RHOXF1P3, MNX1, LBX1, CRYGD, AMOT, ZCCHC12, RADX, ZNF768, SHISA8, SPDYC, GBX1, GATA4, RPS2, RP6-24A23.6, HOXB9, SPINK2, IRS4,
RP11-345F18.1, ZNF703, RPRM, PDX1, DHFR, CSNK1E, ALKAL1, TAS2R2, ESX1, RPS4X, CDC25A, SLAIN1, EXO1, RHOXF1P1, RPL39, UTS2R, FOXRED2, NKX3-2, C19orf81, PARP1, CDC7, RNF138, CSPG5, SMIM45, IGLVIVOR22-1,
LRFN1, USP1, CALCB, ZNF503, NUP62CL, GPC5, CTB-52I2.4, RRM2P3, CRHR1, FOXC1, RBBP7, GPR50, NKX2-4, BCOR, HAND1, P2RX2, TOMM20, HOXD10, MAZ, PDXP, RAC3, HPCAL4, HMGN1, ASB12, PPP1R8,
CDT1, RBBP4, BEX2, NUP133, ATP6V0E2, NTMT2, RBM11, EPHA7, FAM8A3P, NKX2-3, HOXA5, SCML1, CCDC117, CYP4F32P, AC108039.1, RP11-415I12.2, RP11-543E8.2, COX5BP1, PNMA8A, EMX1, RPSAP11, RPS15AP9, HMGA1P6, CDV3P1, CYCSP48,
ABCC8, RP11-272G22.2, NKX2-2, RP11-313E4.1, RP11-467N20.7, PGK1P2, CKB, RP11-214N15.5, RP11-166J22.1, RPL7P5, RP11-147K6.2, RP11-388B24.4, POTEKP, EEF1B2P2, PGAM1P2, RP11-305L7.5, RPSAP28, EEF1A1P24, SAR1AP1, EEF1A1P7, AC099535.4, CTD-2313D3.1, RP11-538P18.1, RPL36AP6, GAPDHP29,
HES4, RPL34P33, RP11-204K16.1, AC114755.4, RP11-28P17.3, RP11-44N17.1, CTB-85P21.1, DUSP9, RP11-229A12.2, RP11-126D17.1, RPSA, HPRT1, RPA2, KRT8P5, HDAC1, ACTR3P3, GAPDHP44, CNN2P10, HBQ1, LIN9, MZT1, RP11-759L5.2, CTC-260E6.2, AC006445.6, ARF1,
FTH1P5, BRWD1P1, URAD, GPR27, GJA6P, RPS23P7, RP11-543B16.2, PDIA2, GAPDHP63, RIPPLY2, GLO1, KCNJ4, RASGEF1C, FBXL21P, PKMP2, TBPL2, RP4-803A2.1, RP11-1029M24.1, EEF1G, BTF3P9, AC009413.2, RP11-343B5.1, PPP1R14BP2, EEF1A1P10, AC092573.2,
DNAJC8, RPL4P4, ASS1P6, RPRD1A, C1orf35, DTL, C1QL4, RNF40, CA8, TUBB4BP7, AHCYP5, RP11-104D3.2, EEF1A1P15, GALNT13, PKMP4, RP11-571E6.1, RPL17P51, RFC5, PRKAR1AP1, POTEJ, AGBL5, PHF6, AC068137.13, PTP4A1P2, DPP3P2,
TUBB8P6, MYL6P2, B4GAT1, SOWAHA, GSTM3P1, ANKRD34B, RP11-8J9.5, CIMAP1D, RP11-516A11.1, GDI1, NT5C3B, EEF1A1P17, FUZ, EIF4A1P6, RPS7P6, MIEF1, HPRT1P2, CCT4P1, NT5C1A, RP11-30K9.7, RP11-536C10.11, PLS3, COQ8A, MANEAL, SUMO1P1,
RANP8, AC004854.5, RPS4XP21, C2orf72, RP11-307I14.2, NUS1P4, EMD, GNAI2P1, PRPS1, PYCR2, AP000936.1, AD000091.3, DIPK1B, CALY, RPS8P6, FAM50A, DPP3P1, RP11-560G2.2, PRMT6, VDAC2P2, RP11-296A18.5, MRPL37, RP11-761N21.2, FCF1P6, NKRF,
RP4-580O19.2, AK2, TCEA1P3, EPHA6, ART5, THAP12P6, PHB1P10, CLEC4F, SNAP91, NUP210, EIF5AL1, CBY2, BP-2171C21.4, H1-0, MYBL2, CHTF8P1, CTC-448F2.3, DONSON, GLA, EIF1P4, KHK, PAICSP2, NKX6-1, RP11-553L6.3, RPL39P5,
DARS2, RPL4, RP11-451J24.1, PKLR, BEX4, PYGL, PMAIP1, ATPAF1, SERBP1, ISYNA1, AIFM1, VDAC1P3, SNX18P14, KHDRBS1, RPS4XP17, ALDOAP1, B3GNT2P1, PRR14, SHC1P1, NCAPG2, DCLRE1A, DMRT3, EEF1A1P16, SERPINH1P1, SIX2
